# osteoarthritis

Organism: Homo sapiens
Source: Harmonizome dataset GWASdb SNP-Disease Associations
Set type: disease
Association: gene-disease associations by manual GWAS curation
Measurement: genetic association by data aggregation from genome-wide association and other genetic association studies

A progressive, degenerative joint disease, the most common form of arthritis, especially in older persons. The disease is thought to result not from the aging process but from biochemical changes and biomechanical stresses affecting articular cartilage. In the foreign literature it is often called osteoarthrosis deformans. (Experimental Factor Ontology, EFO_0002506)

Genes (162):
GDF5, DOT1L, GLT8D1, CAMK2B, BTNL2, GNL3, MCF2L, COL6A4P1, AVL9, DUS4L, COG5, ITGA4, KIRREL3, CPNE4, COL2A1, STMN2, SH3BP5, UNC5C, MFHAS1, SCN3A, NAV3, RYR3, OPCML, SORBS2, MYOF,
TBC1D1, SAXO1, PTPRD, FMN1, AGBL4, PTPRT, SENP6, ZMIZ1, EFEMP1, GSAP, DNAH10, SEMA6B, PLEKHA7, WWOX, ASTN2, HYCC1, MAST4, CATSPER3, SPATA6L, SPATA31E1, AUP1, TP63, TBC1D31, ALDH18A1, CHST11,
CNDP1, RNF115, DYNC1I1, NLGN1, MAGI2, ABLIM3, COL11A1, FTO, CAMK2D, ACAN, THSD7B, TSPYL5, ENAH, USP3, SPSB4, BLM, TUSC3, EIF3F, MN1, PARD3B, PARVA, OLFM3, SPCS2, LZTR1, MSRA,
WWC1, SLAIN2, TRIM41, TAF1B, NHERF1, CDH5, SULT2B1, CCDC91, RGMA, NRP1, CTNND2, APCDD1, NACA2, WIPF1, OSBPL2, BCAT1, NTMT1, PPA2, ERCC4, GNAO1, LIMS1, ALDH1A2, BAZ1A, GNA14, GRK5,
SEC14L5, GRIK4, SLC9A8, MPRIP, ARB2A, LOC100506446, LOC100507175, LLGL1, VPS13B, PPT1, CREB3L2, NCK2, LOC643542, RNF152, SLC9A9, JAZF1, NTM, MICAL3, CAPN7, FBN2, KANSL1L, NELL2, RAB5A, CHN2, GET1,
OARD1, COA8, NRP2, LOC100128714, PTBP3, PHF2, FHIT, IL1RAP, SCCPDH, ADARB2, MMP20, OR8A1, KIAA1217, WSCD2, RBFOX1, ELL, NRG1, NUP58, FUT2, DDX31, RPS6KA2, ALOX15, TMEM51, AQR, TMEM132C,
BBOX1, TBX21, JAKMIP1, PSAT1, LRRTM4, ABCA13, CPVL, ZNF608, PRKCA, PITRM1, NAALADL2, ISM1

Link: http://jjwanglab.org/gwasdb/gwasdb2/gwasdb2/go_trait/DOID:8398
